GO term: protein ubiquitination
Species: Sus scrofa
Database: Gene Ontology annotations
Description: The process in which one or more ubiquitin groups are added to a protein.
Identifier: GO:0016567
Synonyms: protein ubiquitinylation; protein ubiquitylation
Parent terms: is a protein modification by small protein conjugation
Child terms with annotated genes: protein polyubiquitination (183); protein monoubiquitination (33); protein autoubiquitination (53)
Aspect: biological process
Evidence codes: IBA biological aspect of ancestor; IEA electronic annotation; ISS sequence or structural similarity

Genes annotated directly (4):
- FBXO32 (F-box protein 32): involved in, ISS; IBA; IEA
- KEAP1 (kelch like ECH associated protein 1): involved in, ISS; IEA
- RACK1 (receptor for activated C kinase 1): involved in, ISS; IEA
- VCP (valosin containing protein): involved in, IEA; ISS

Genes annotated directly: involved in, IEA (219):
A0A5G2RAW8, A0A8D0P6A0, ANAPC4, ANAPC5, ANKFY1, ANKIB1, AREL1, ARIH1, ARIH2, ARRB1, ARRB2, ARRDC1, ASB1, ASB10, ASB11, ASB12, ASB14, ASB15, ASB16, ASB18, ASB2, ASB3, ASB4, ASB5, ASB6,
ASB7, ATG3, BIRC6, BRCA1, BTRC, CBL, CBLC, CCNF, CDC20, CDC34, CHFR, CRBN, CUL1, CUL3, CUL7, CUL9, DCAF1, DCAF11, DCAF13, DCAF17, DTX1, DTX2, DTX3, DTX3L, DTX4,
DZIP3, ENC1, ERCC8, FBH1, FBXL15, FBXL17, FBXL2, FBXL21, FBXL3, FBXL5, FBXL7, FBXO25, FBXO31, FBXO4, FBXO45, FBXO48, FBXO9, FBXW5, GAN, HACE1, HECTD1, HECW1, HUWE1, KCTD11, KLHL13,
KLHL15, KLHL17, KLHL2, KLHL20, KLHL21, KLHL22, KLHL24, KLHL25, KLHL3, KLHL36, KLHL41, KLHL7, KLHL8, KLHL9, LIMK2, LOC102165807, LOC110261249, LTN1, LZTR1, MAGEF1, MARCHF1, MARCHF11, MARCHF4, MARCHF6, MARCHF8,
MARCHF9, MDM2, MGRN1, MKRN1, MUL1, MYCBP2, MYLIP, NEDD4, NEDD4L, NEURL2, NEUROD2, NFE2L2, NSMCE2, NUB1, OS9, PCMTD1, PELI1, PELI2, PELI3, PINK1, PJA2, PPIL2, PRKN, PRPF19, RAB40B,
RAB40C, RBBP6, RBCK1, RFWD3, RGS22, RING1, RNF111, RNF114, RNF123, RNF125, RNF126, RNF135, RNF138, RNF139, RNF14, RNF144A, RNF144B, RNF146, RNF151, RNF152, RNF157, RNF166, RNF168, RNF170, RNF181,
RNF19A, RNF19B, RNF2, RNF20, RNF217, RNF25, RNF31, RNF34, RNF40, RNF41, RNF43, RNF5, RNF8, SDE2, SH3RF1, SH3RF3, SHARPIN, SIAH1, SIAH2, SIAH3, SKP1, SMURF1, SMURF2, SOCS2, SOCS6,
SOCS7, SPOP, SPSB1, SPSB2, SPSB3, SPSB4, STUB1, SYVN1, TMEM129, TRAF6, TRAF7, TRIM21, TRIM23, TRIM24, TRIM28, TRIM3, TRIM32, TRIM33, TRIM37, TRIM41, TRIM47, TRIM52, TRIP12, TRPC4AP, TTC3,
TULP4, UBA7, UBE2C, UBE2D3, UBE2E1, UBE2N, UBE3A, UBE4A, UBE4B, UBOX5, UVSSA, VCPIP1, VPS18, WDSUB1, WSB1, WSB2, WWP1, WWP2, ZNRF3

Genes annotated directly: involved in, IBA; IEA (30):
A0A286ZL75, A0A287A3T5, ANAPC7, ASB13, BRAP, CAND1, CUL2, CUL4B, CUL5, DET1, FBXW8, KCTD13, MARCHF2, PDZRN3, RBX1, RLIM, RNF182, RNF26, RNF38, RNF6, TNFAIP1, TRAIP, UBA1, UBA6, UBD,
UBR1, UBR2, UBR3, UHRF1, UHRF2

Genes annotated directly: involved in, IBA (29):
KCTD10, CUL4A, A0A5G2QQZ4, HERC3, RNF44, MKRN2, RNF227, ZNF598, EIPR1, ASB9, CDC23, UBC, HERC4, RNF208, RNF223, RNF183, HERC6, MARCHF3, TBC1D9B, ANAPC11, CAND2, UBA52, RNF228, RPS27A, HERC5,
MSL2, RNF220, CDC16, MKRN3

Genes annotated directly: involved in, IEA; IBA (8):
HERC2, CBLL1, ANAPC16, RNF103, MIB1, DCAF15, PCNP, MIB2

Shown not to apply (1):
- NEDD8 (NEDD8 ubiquitin like modifier): involved in, IBA

Further genes annotated to more specific terms (118):
A0A286ZPA7 A0A287ARH9 A0A4X1W2Y5 A0A8D1I9E9 A0A8W4FNY7 A0A8W4FRB3 AKTIP AMBRA1 AMFR ANAPC1 ANAPC10 ANAPC15 ARRDC4 BARD1 BFAR BIRC2 CBFB CDC26 CNOT4 CTNNB1 DDA1 DDB2 DTL FANCL FBXO28
FBXO38 FBXW11 HECTD2 HLTF KBTBD2 KBTBD6 KBTBD8 KCMF1 KLHL12 KLHL42 LOC100739840 LOC102158088 LRSAM1 MARCHF5 MARCHF7 MID2 NEURL1 NFX1 OBI1 PEX12 PRAME RAD18 RAG1 RC3H1 RC3H2
RNF10 RNF11 RNF112 RNF115 RNF122 RNF13 RNF141 RNF167 RNF180 RNF187 RNF216 RNF39 RNF7 RNFT1 RUSC1 SH3RF2 SHPRH SKP2 TNFAIP3 TNKS TNKS2 TOPORS TRAF2 TRAF3IP2 TRIM10
TRIM13 TRIM17 TRIM2 TRIM25 TRIM26 TRIM27 TRIM45 TRIM55 TRIM56 TRIM58 TRIM6 TRIM62 TRIM65 TRIM68 TRIM69 TRIM71 UBE2A UBE2D4 UBE2E2 UBE2E3 UBE2G2 UBE2H UBE2J1 UBE2K UBE2L6
UBE2O UBE2Q2 UBE2QL1 UBE2R2 UBE2S UBE2T UBE2W UBE3B UBE3C UBE3D UBR4 UBR5 WDR24 WDR77 XIAP ZFP91 ZNRF2 ZSWIM2
